TFAP2A (transcription factor AP-2 alpha) (part 3 of 4)
Homo sapiens, TFLink, small- and large-scale evidence

Targets, continued:
MPG, MPHOSPH10, MPHOSPH6, MPHOSPH8, MPHOSPH9, MPI, MPIG6B, MPLKIP, MPND, MPO, MPP1, MPP2, MPP3, MPPE1, MPPED1, MPPED2, MPRIP, MPST, MPZ, MPZL1, MPZL2, MPZL3, MRAS, MRC2, MRE11,
MREG, MRFAP1, MRFAP1L1, MRGBP, MRGPRF, MRM1, MRM2, MRM3, MRNIP, MRO, MROH1, MROH5, MROH6, MROH8, MRPL1, MRPL10, MRPL11, MRPL12, MRPL14, MRPL16, MRPL17, MRPL18, MRPL2, MRPL20, MRPL21,
MRPL22, MRPL24, MRPL27, MRPL28, MRPL3, MRPL30, MRPL33, MRPL34, MRPL35, MRPL36, MRPL37, MRPL38, MRPL39, MRPL4, MRPL40, MRPL41, MRPL43, MRPL44, MRPL45, MRPL46, MRPL48, MRPL49, MRPL50, MRPL51, MRPL53,
MRPL54, MRPL55, MRPL57, MRPL58, MRPL9, MRPS10, MRPS12, MRPS14, MRPS15, MRPS16, MRPS17, MRPS18A, MRPS18B, MRPS18C, MRPS2, MRPS21, MRPS22, MRPS23, MRPS24, MRPS25, MRPS26, MRPS27, MRPS28, MRPS30, MRPS31,
MRPS33, MRPS34, MRPS35, MRPS5, MRPS6, MRPS7, MRPS9, MRRF, MRS2, MRTFA, MRTFB, MRTO4, MS4A14, MS4A7, MSANTD1, MSANTD2, MSANTD3, MSANTD4, MSC, MSH2, MSH3, MSH5, MSH6, MSI1, MSI2,
MSL1, MSL2, MSL3, MSLN, MSLNL, MSMB, MSMO1, MSMP, MSR1, MSRB1, MSRB2, MSRB3, MSS51, MST1, MST1R, MSTN, MSX1, MSX2, MT-CO1, MT-ND1, MT-ND3, MT-ND4, MT-ND4L, MT1A, MT1B,
MT1E, MT1M, MT1X, MT2A, MT3, MT4, MTA1, MTA2, MTA3, MTAP, MTARC1, MTCH1, MTCH2, MTCL1, MTCL2, MTCP1, MTDH, MTERF1, MTERF2, MTERF3, MTERF4, MTF1, MTF2, MTFMT, MTFP1,
MTFR1, MTFR1L, MTFR2, MTG1, MTG2, MTHFD1, MTHFD1L, MTHFD2, MTHFD2L, MTHFR, MTHFS, MTHFSD, MTIF2, MTIF3, MTLN, MTM1, MTMR1, MTMR10, MTMR12, MTMR14, MTMR2, MTMR3, MTMR4, MTMR9, MTNAP1,
MTPAP, MTR, MTRES1, MTREX, MTRF1L, MTRFR, MTRNR2L1, MTRR, MTSS1, MTSS2, MTTP, MTURN, MTUS1, MTUS2, MTX1, MTX2, MTX3, MUC1, MUC15, MUC19, MUC2, MUC22, MUC3A, MUC4, MUC5B,
MUC6, MUCL1, MUS81, MUSTN1, MUTYH, MVB12A, MVB12B, MVD, MVK, MVP, MX2, MXD1, MXD3, MXD4, MXI1, MXRA5, MXRA7, MXRA8, MYADM, MYB, MYBBP1A, MYBL1, MYBL2, MYBPC2, MYBPH,
MYBPHL, MYC, MYCBP, MYCBP2, MYCBPAP, MYD88, MYDGF, MYEF2, MYEOV, MYG1, MYH10, MYH11, MYH14, MYH15, MYH9, MYL10, MYL11, MYL12A, MYL12B, MYL3, MYL4, MYL5, MYL6, MYL6B, MYL7,
MYLIP, MYLK, MYLK3, MYMK, MYO10, MYO15A, MYO15B, MYO18A, MYO18B, MYO19, MYO1B, MYO1C, MYO1D, MYO1E, MYO1G, MYO3A, MYO3B, MYO5A, MYO5B, MYO5C, MYO6, MYO7A, MYO7B, MYO9A, MYO9B,
MYOCD, MYOCOS, MYOD1, MYOF, MYOM3, MYORG, MYOZ1, MYOZ3, MYPN, MYPOP, MYRF, MYRFL, MYRIP, MYSM1, MYT1L, MYZAP, MZB1, MZF1, MZT1, MZT2A, MZT2B, N4BP1, N4BP2, N4BP3, NAA10,
NAA15, NAA16, NAA20, NAA25, NAA30, NAA35, NAA38, NAA40, NAA50, NAA60, NAA80, NAAA, NAALADL2, NAB1, NAB2, NABP1, NABP2, NACA, NACAD, NACC1, NACC2, NADK, NADK2, NADSYN1, NAE1,
NAF1, NAGA, NAGK, NAGLU, NAGPA, NAGS, NAIF1, NALCN, NALF1, NALF2, NAMPT, NANOS1, NANOS3, NANP, NANS, NAP1L1, NAP1L4, NAPA, NAPB, NAPEPLD, NAPG, NAPRT, NARF, NARS1, NARS2,
NASP, NAT10, NAT14, NAT16, NAT8, NAT9, NATD1, NAV1, NAV2, NAXD, NAXE, NBAS, NBDY, NBEA, NBEAL1, NBEAL2, NBL1, NBN, NBPF1, NBPF11, NBPF12, NBPF15, NBPF19, NBPF3, NBPF9,
NBR1, NCALD, NCAM1, NCAM2, NCAN, NCAPD2, NCAPD3, NCAPG, NCAPG2, NCAPH, NCAPH2, NCBP1, NCBP2, NCBP2AS2, NCBP2L, NCBP3, NCDN, NCEH1, NCF4, NCK1, NCK2, NCKAP1, NCKIPSD, NCLN, NCMAP,
NCOA1, NCOA2, NCOA3, NCOA4, NCOA5, NCOA6, NCOA7, NCOR1, NCOR2, NCR2, NCR3LG1, NCS1, NCSTN, NDC1, NDC80, NDE1, NDEL1, NDFIP1, NDFIP2, NDNF, NDRG1, NDRG2, NDRG4, NDST1, NDST2,
NDST3, NDUFA10, NDUFA11, NDUFA12, NDUFA13, NDUFA2, NDUFA3, NDUFA5, NDUFA7, NDUFA8, NDUFA9, NDUFAB1, NDUFAF1, NDUFAF3, NDUFAF4, NDUFAF5, NDUFAF6, NDUFAF7, NDUFAF8, NDUFB1, NDUFB10, NDUFB3, NDUFB6, NDUFB7, NDUFB8,
NDUFB9, NDUFC1, NDUFC2, NDUFC2-KCTD14, NDUFS1, NDUFS2, NDUFS3, NDUFS4, NDUFS6, NDUFS7, NDUFS8, NDUFV1, NDUFV2, NDUFV3, NEB, NEBL, NECAB1, NECAB2, NECAB3, NECAP1, NECAP2, NECTIN1, NECTIN2, NECTIN3, NECTIN4,
NEDD1, NEDD4, NEDD4L, NEDD8, NEDD8-MDP1, NEFM, NEIL1, NEIL2, NEIL3, NEK1, NEK11, NEK2, NEK4, NEK5, NEK6, NEK7, NEK8, NEK9, NELFA, NELFB, NELFCD, NELFE, NELL1, NELL2, NEMF,
NEMP1, NEMP2, NENF, NEO1, NES, NET1, NETO1, NETO2, NEU1, NEU2, NEU4, NEURL1, NEURL1B, NEURL2, NEURL3, NEURL4, NEUROD1, NEUROD4, NEUROG1, NEUROG3, NF1, NF2, NFASC, NFAT5, NFATC1,
NFATC2, NFATC2IP, NFATC3, NFATC4, NFE2, NFE2L1, NFE2L2, NFE2L3, NFIA, NFIB, NFIC, NFIL3, NFKB1, NFKB2, NFKBIA, NFKBIB, NFKBID, NFKBIE, NFKBIL1, NFKBIZ, NFRKB, NFS1, NFU1, NFX1, NFYA,
NFYB, NFYC, NGB, NGEF, NGFR, NGLY1, NGRN, NHEJ1, NHERF1, NHERF2, NHLH1, NHLRC1, NHLRC2, NHLRC3, NHLRC4, NHP2, NHS, NHSL1, NHSL2, NHSL3, NIBAN1, NIBAN2, NIBAN3, NID1, NID2,
NIF3L1, NIFK, NIM1K, NIN, NINJ1, NINJ2, NINL, NIP7, NIPA1, NIPA2, NIPAL1, NIPAL2, NIPAL3, NIPBL, NIPSNAP1, NIPSNAP2, NIPSNAP3B, NISCH, NIT2, NKAIN1, NKAIN2, NKAIN3, NKAIN4, NKAP, NKAPD1,
NKD1, NKD2, NKIRAS1, NKIRAS2, NKTR, NKX2-1, NKX3-1, NKX3-2, NKX6-1, NKX6-3, NLE1, NLGN1, NLGN2, NLGN3, NLK, NLN, NLRC3, NLRC5, NLRP1, NLRP14, NLRP2, NLRP6, NLRP7, NLRX1, NMB,
NMBR, NMD3, NME1, NME2, NME3, NME4, NME5, NME6, NME7, NME9, NMI, NMNAT1, NMNAT3, NMRAL1, NMRK1, NMRK2, NMT1, NMT2, NMU, NNAT, NNMT, NNT, NOA1, NOC2L, NOC3L,
NOC4L, NOCT, NOD1, NODAL, NOG, NOL11, NOL12, NOL3, NOL4, NOL4L, NOL8, NOL9, NOLC1, NOM1, NOMO1, NONO, NOP14, NOP16, NOP2, NOP53, NOP58, NOP9, NOPCHAP1, NOS1, NOS1AP,
NOS3, NOSIP, NOSTRIN, NOTCH1, NOTCH2NLA, NOTCH3, NOTCH4, NOTO, NOTUM, NOVA1, NOX3, NOX4, NOX5, NOXA1, NOXO1, NPAS1, NPAS2, NPAS3, NPAS4, NPAT, NPB, NPC1, NPC1L1, NPC2, NPDC1,
NPEPL1, NPEPPS, NPFF, NPFFR1, NPHP1, NPHP3, NPHP4, NPL, NPLOC4, NPM1, NPM3, NPNT, NPPB, NPPC, NPR1, NPR3, NPRL2, NPRL3, NPTN, NPTX1, NPTX2, NPTXR, NPW, NPY, NPY1R,
NPY2R, NQO1, NQO2, NR0B1, NR0B2, NR1D1, NR1D2, NR1H2, NR1H3, NR2C1, NR2C2, NR2C2AP, NR2E1, NR2F1, NR2F2, NR2F6, NR3C1, NR3C2, NR4A1, NR4A2, NR4A3, NR5A2, NR6A1, NRARP, NRAS,
NRBF2, NRBP1, NRBP2, NRCAM, NRDC, NRDE2, NREP, NRF1, NRG1, NRG2, NRG3, NRGN, NRIP1, NRIP3, NRK, NRM, NRN1, NRN1L, NRP1, NRP2, NRROS, NRSN2, NRXN1, NRXN2, NRXN3,
NSA2, NSD1, NSD2, NSD3, NSFL1C, NSG2, NSL1, NSMAF, NSMCE1, NSMCE2, NSMCE3, NSMCE4A, NSMF, NSUN2, NSUN3, NSUN4, NSUN5, NSUN6, NSUN7, NT5C, NT5C1A, NT5C2, NT5C3A, NT5C3B, NT5DC1,
NT5DC2, NT5DC3, NT5E, NT5M, NTAN1, NTAQ1, NTF3, NTF4, NTHL1, NTM, NTMT1, NTN1, NTN3, NTN4, NTN5, NTNG1, NTNG2, NTPCR, NTRK1, NTRK2, NTRK3, NTSR1, NUAK1, NUAK2, NUB1,
NUBP1, NUBP2, NUCB1, NUCB2, NUCKS1, NUCLEOLIN, NUDC, NUDCD1, NUDCD2, NUDCD3, NUDT1, NUDT10, NUDT11, NUDT13, NUDT14, NUDT15, NUDT16, NUDT16L1, NUDT17, NUDT18, NUDT19, NUDT2, NUDT21, NUDT22, NUDT3,
NUDT4, NUDT4B, NUDT5, NUDT6, NUDT7, NUDT8, NUDT9, NUF2, NUFIP2, NUMA1, NUMB, NUMBL, NUP107, NUP133, NUP153, NUP155, NUP160, NUP188, NUP205, NUP210, NUP210L, NUP214, NUP35, NUP37, NUP42,
NUP43, NUP50, NUP54, NUP58, NUP62, NUP85, NUP88, NUP93, NUP98, NUSAP1, NUTF2, NVL, NWD1, NXF1, NXN, NXNL1, NXNL2, NXPE3, NXPH1, NXPH2, NXPH3, NXT1, NXT2, NYAP1, NYAP2,
NYNRIN, NYX, OAF, OARD1, OAS1, OAT, OAZ1, OAZ2, OAZ3, OBSCN, OBSCN-AS1, OBSL1, OCA2, OCC1, OCEL1, OCIAD1, OCIAD2, OCLN, ODAD1, ODAD3, ODAD4, ODAM, ODC1, ODF2, ODF2L,
ODR4, OFCC1, OFD1, OGA, OGDH, OGDHL, OGFOD1, OGFOD2, OGFOD3, OGFR, OGFRL1, OGG1, OGT, OIP5, OLA1, OLAH, OLFM1, OLFM2, OLFM3, OLFML1, OLFML2A, OLFML2B, OLFML3, OLIG1, OLIG2,
OLIG3, OLR1, OMA1, ONECUT1, ONECUT2, OOSP3, OPA1, OPA3, OPCML, OPHN1, OPLAH, OPN1SW, OPN3, OPRD1, OPRK1, OPRL1, OPTN, OR10G9, OR13J1, OR6B1, OR6C70, OR6N2, ORAI1, ORAI3, ORC2,
ORC3, ORC4, ORC5, ORC6, ORMDL1, ORMDL2, ORMDL3, OSBP, OSBP2, OSBPL10, OSBPL11, OSBPL1A, OSBPL2, OSBPL3, OSBPL5, OSBPL6, OSBPL7, OSBPL8, OSBPL9, OSCAR, OSCP1, OSER1, OSGEP, OSGEPL1, OSGIN1,
OSGIN2, OSMR, OSR2, OST4, OSTC, OSTF1, OSTM1, OTOF, OTOG, OTOP2, OTUB1, OTUB2, OTUD1, OTUD3, OTUD4, OTUD5, OTUD7A, OTUD7B, OTULIN, OTULINL, OTX1, OTX2, OVCA2, OVGP1, OVOL1,
OVOL2, OXA1L, OXER1, OXLD1, OXR1, OXSM, OXSR1, OXT, OXTR, P2RX1, P2RX2, P2RX4, P2RX6, P2RY2, P2RY6, P3H2, P3H3, P3H4, P4HA1, P4HA2, P4HA3, P4HB, P4HTM, PA2G4, PAAF1,
PAAT, PABIR2, PABIR3, PABPC1, PABPC1L, PABPC4, PABPC4L, PABPC5, PABPN1, PACC1, PACRG, PACS1, PACS2, PACSIN1, PACSIN2, PACSIN3, PADI1, PADI4, PADI6, PAF1, PAFAH1B1, PAFAH1B3, PAFAH2, PAG1, PAGR1,
PAH, PAICS, PAIP1, PAIP2, PAIP2B, PAK1IP1, PAK2, PAK4, PAK5, PAK6, PALD1, PALLD, PALM, PALM2AKAP2, PALM3, PALMD, PALS1, PALS2, PAM, PAM16, PAMR1, PAN2, PAN3, PANK1, PANK2,
PANK3, PANK4, PANX1, PANX2, PAOX, PAPOLA, PAPSS1, PAQR3, PAQR4, PAQR5, PAQR7, PAQR8, PAQR9, PARD3, PARD3B, PARD6A, PARD6B, PARK7, PARL, PARM1, PARN, PARP1, PARP10, PARP11, PARP12,
PARP14, PARP16, PARP2, PARP3, PARP4, PARP6, PARP8, PARP9, PARPBP, PARS2, PARVA, PARVB, PARVG, PASK, PATE1, PATJ, PATL1, PATL2, PATZ1, PAWR, PAX2, PAX3, PAX4, PAX6, PAX7,
PAX8, PAX9, PAXBP1, PAXIP1, PAXX, PBK, PBRM1, PBX1, PBX2, PBX3, PC, PCBD1, PCBD2, PCBP1, PCBP2, PCBP3, PCBP4, PCCA, PCCB, PCDH1, PCDH10, PCDH12, PCDH19, PCDH7, PCDH9,
PCDHAC1, PCDHAC2, PCDHB11, PCDHB12, PCDHB16, PCDHB3, PCDHGC3, PCDHGC4, PCED1B, PCF11, PCGF1, PCGF2, PCGF3, PCGF5, PCGF6, PCID2, PCIF1, PCK1, PCK2, PCLAF, PCLO, PCM1, PCMT1, PCMTD1, PCMTD2,
PCNA, PCNP, PCNT, PCNX1, PCNX2, PCNX3, PCNX4, PCOLCE, PCOLCE2, PCP4, PCSK1, PCSK1N, PCSK2, PCSK4, PCSK6, PCSK7, PCSK9, PCTP, PCYOX1, PCYOX1L, PCYT1A, PCYT1B, PCYT2, PDAP1, PDCD10,
PDCD1LG2, PDCD2, PDCD2L, PDCD5, PDCD6, PDCD6IP, PDCD7, PDCL, PDCL3, PDE10A, PDE11A, PDE12, PDE1B, PDE1C, PDE2A, PDE3A, PDE3B, PDE4A, PDE4B, PDE4C, PDE4D, PDE4DIP, PDE5A, PDE6B, PDE6D,
PDE6G, PDE7A, PDE7B, PDE8A, PDE8B, PDE9A, PDF, PDGFA, PDGFB, PDGFC, PDGFRA, PDGFRB, PDHA1, PDHB, PDHX, PDIA4, PDIA5, PDIA6, PDK1, PDK2, PDK3, PDK4, PDLIM1, PDLIM2, PDLIM4,
PDLIM5, PDLIM7, PDP1, PDP2, PDPK1, PDPN, PDPR, PDRG1, PDS5A, PDS5B, PDSS1, PDSS2, PDXDC1, PDXK, PDXP, PDYN, PDZD11, PDZD2, PDZD4, PDZD7, PDZD8, PDZD9, PDZK1, PDZK1IP1, PDZRN3,
PDZRN4, PEA15, PEAK1, PEAK3, PEAR1, PECAM1, PECR, PELI1, PELI2, PELI3, PELO, PELP1, PEMT, PENK, PEPD, PER1, PER2, PER3, PERCC1, PERM1, PERP, PES1, PET117, PEX1, PEX10,
PEX11B, PEX11G, PEX12, PEX13, PEX14, PEX16, PEX19, PEX2, PEX26, PEX3, PEX39, PEX5, PEX5L, PEX6, PF4V1, PFAS, PFDN4, PFKFB1, PFKFB2, PFKFB3, PFKFB4, PFKL, PFKM, PFKP, PFN1,
PFN2, PFN3, PFN4, PGAM1, PGAM5, PGAP1, PGAP2, PGAP3, PGAP4, PGAP6, PGBD1, PGBD2, PGBD3, PGBD4, PGBD5, PGC, PGCKA1, PGD, PGF, PGGHG, PGGT1B, PGK1, PGLS, PGLYRP2, PGLYRP4,
PGM1, PGM2, PGM2L1, PGM3, PGP, PGPEP1, PGPEP1L, PGR, PGRMC1, PGRMC2, PGS1, PHACTR1, PHACTR2, PHACTR3, PHACTR4, PHAF1, PHAX, PHB1, PHB2, PHC1, PHC2, PHC3, PHETA1, PHF1, PHF10,
PHF11, PHF12, PHF13, PHF19, PHF2, PHF20L1, PHF21A, PHF21B, PHF23, PHF24, PHF3, PHF5A, PHF6, PHF7, PHF8, PHGDH, PHIP, PHKA1, PHKA2, PHKB, PHKG1, PHKG2, PHLDA1, PHLDA2, PHLDA3,
PHLDB1, PHLDB2, PHLPP1, PHLPP2, PHOSPHO1, PHOSPHO2, PHPT1, PHRF1, PHTF1, PHTF2, PHYH, PHYHD1, PHYHIP, PHYHIPL, PHYKPL, PI15, PI16, PI3, PI4K2A, PI4KA, PI4KB, PIANP, PIAS1, PIAS2, PIAS3,
PIAS4, PIBF1, PICALM, PID1, PIDD1, PIERCE1, PIERCE2, PIEZO1, PIEZO2, PIF1, PIGB, PIGBOS1, PIGC, PIGG, PIGL, PIGM, PIGN, PIGO, PIGP, PIGQ, PIGS, PIGT, PIGU, PIGV, PIGW,
PIGX, PIGY, PIGZ, PIH1D1, PIH1D2, PIK3AP1, PIK3C2A, PIK3C2B, PIK3C2G, PIK3C3, PIK3CA, PIK3CB, PIK3CD, PIK3IP1, PIK3R1, PIK3R2, PIK3R3, PIK3R5, PIKFYVE, PILRA, PIM1, PIM2, PIM3, PIMREG, PIN1,
PIN4, PINK1, PINLYP, PINX1, PIP4K2A, PIP4K2B, PIP4K2C, PIP4P1, PIP4P2, PIP5K1A, PIP5K1B, PIP5K1C, PIP5KL1, PIPOX, PIR, PISD, PITPNB, PITPNC1, PITPNM1, PITPNM2, PITPNM3, PITX1, PITX2, PIWIL2, PIWIL4,
PJA1, PJA2, PJVK, PKD1, PKD1L2, PKD2, PKD2L2, PKDCC, PKIA, PKIB, PKIG, PKM, PKMYT1, PKN1, PKN2, PKN3, PKNOX1, PKNOX2, PKP1, PKP2, PKP3, PKP4, PLA1A, PLA2G12A, PLA2G15,
PLA2G2E, PLA2G3, PLA2G4A, PLA2G4B, PLA2G4C, PLA2G4F, PLA2G6, PLAA, PLAAT1, PLAAT3, PLAAT5, PLAC8, PLAC9, PLAG1, PLAGL1, PLAGL2, PLAT, PLAU, PLAUR, PLB1, PLBD1, PLBD2, PLCB1, PLCB2, PLCB3,
PLCB4, PLCD1, PLCD3, PLCD4, PLCG1, PLCG2, PLCH1, PLCH2, PLCL1, PLCL2, PLCXD1, PLCXD2, PLCZ1, PLD1, PLD2, PLD3, PLD4, PLD5, PLD6, PLEC, PLEK2, PLEKHA1, PLEKHA2, PLEKHA3, PLEKHA4,
PLEKHA5, PLEKHA6, PLEKHA7, PLEKHA8, PLEKHB1, PLEKHB2, PLEKHD1, PLEKHF1, PLEKHF2, PLEKHG1, PLEKHG2, PLEKHG3, PLEKHG4B, PLEKHG5, PLEKHG6, PLEKHH1, PLEKHH3, PLEKHJ1, PLEKHM1, PLEKHM2, PLEKHM3, PLEKHN1, PLEKHO1, PLEKHO2, PLEKHS1,
PLGRKT, PLIN2, PLIN4, PLIN5, PLK1, PLK2, PLK3, PLK4, PLLP, PLOD1, PLOD2, PLOD3, PLP1, PLP2, PLPBP, PLPP1, PLPP3, PLPP4, PLPP5, PLPP6, PLPP7, PLPPR1, PLPPR2, PLPPR3, PLPPR5,
PLRG1, PLS1, PLS3, PLSCR1, PLSCR3, PLSCR4, PLTP, PLVAP, PLXDC1, PLXDC2, PLXNA1, PLXNA2, PLXNA3, PLXNA4, PLXNB1, PLXNB2, PLXNB3, PLXNC1, PLXND1, PM20D1, PM20D2, PMEL, PMEPA1, PMF1, PMFBP1,
PML, PMM1, PMM2, PMP22, PMPCA, PMPCB, PMS1, PMS2, PNCK, PNISR, PNKD, PNKP, PNLIPRP1, PNMA2, PNMA8B, PNMT, PNN, PNO1, PNP, PNPLA2, PNPLA3, PNPLA4, PNPLA6, PNPLA7, PNPLA8,
PNPO, PNPT1, PNRC1, PNRC2, POC1A, POC1B, POC5, PODN, PODNL1, PODXL, POFUT1, POFUT2, POFUT3, POFUT4, POGK, POGLUT1, POGLUT2, POGLUT3, POGZ, POLA1, POLA2, POLD1, POLD2, POLD3, POLD4,
POLDIP2, POLDIP3, POLE, POLE3, POLE4, POLG, POLG2, POLH, POLK, POLL, POLM, POLN, POLQ, POLR1A, POLR1B, POLR1C, POLR1D, POLR1E, POLR1G, POLR1H, POLR2A, POLR2B, POLR2C, POLR2D, POLR2F,
POLR2G, POLR2H, POLR2I, POLR2J, POLR2J3, POLR2K, POLR2L, POLR3A, POLR3B, POLR3C, POLR3D, POLR3E, POLR3F, POLR3G, POLR3GL, POLR3H, POLR3K, POLRMT, POM121, POM121C, POMC, POMGNT1, POMGNT2, POMP, POMT1,
POMT2, PON2, PON3, POP1, POP4, POP5, POP7, POPDC1, POPDC2, POPDC3, POR, PORCN, POT1, POU2F1, POU2F2, POU2F3, POU3F1, POU3F2, POU6F1, PPA1, PPA2, PPAN, PPARA, PPARD, PPARG,
PPARGC1A, PPARGC1B, PPAT, PPCDC, PPCS, PPDPF, PPDPFL, PPEF1, PPFIA1, PPFIA2, PPFIA3, PPFIA4, PPFIBP1, PPFIBP2, PPHLN1, PPIA, PPIB, PPIC, PPIE, PPIF, PPIG, PPIL1, PPIL2, PPIL3, PPIL4,
PPIL6, PPIP5K2, PPL, PPM1A, PPM1B, PPM1D, PPM1E, PPM1F, PPM1G, PPM1H, PPM1J, PPM1K, PPM1L, PPM1M, PPM1N, PPME1, PPOX, PPP1CA, PPP1CB, PPP1CC, PPP1R10, PPP1R11, PPP1R12A, PPP1R12B, PPP1R12C,
PPP1R13B, PPP1R13L, PPP1R14A, PPP1R14B, PPP1R15A, PPP1R15B, PPP1R16A, PPP1R16B, PPP1R18, PPP1R1B, PPP1R1C, PPP1R21, PPP1R26, PPP1R27, PPP1R35, PPP1R36, PPP1R37, PPP1R3B, PPP1R3C, PPP1R3D, PPP1R3E, PPP1R3G, PPP1R42, PPP1R7, PPP1R8,
PPP1R9A, PPP1R9B, PPP2CA, PPP2CB, PPP2R1A, PPP2R1B, PPP2R2A, PPP2R2D, PPP2R3A, PPP2R3B, PPP2R3C, PPP2R5A, PPP2R5B, PPP2R5C, PPP2R5E, PPP3CA, PPP3CB, PPP3CC, PPP3R1, PPP4C, PPP4R1, PPP4R2, PPP4R3A, PPP4R3B, PPP4R4,
PPP5C, PPP5D1P, PPP6C, PPP6R1, PPP6R2, PPP6R3, PPRC1, PPT1, PPT2, PPTC7, PQBP1, PRAC1, PRAC2, PRADC1, PRAF2, PRAG1, PRAP1, PRC1, PRCC, PRCD, PRCP, PRDM1, PRDM10, PRDM11, PRDM14,
PRDM15, PRDM16, PRDM2, PRDM4, PRDM5, PRDM6, PRDM8, PRDX1, PRDX2, PRDX3, PRDX4, PRDX5, PRDX6, PRELID1, PRELID2, PRELID3A, PRELID3B, PRELP, PREPL, PREX1, PREX2, PRH1, PRICKLE1, PRICKLE2, PRICKLE3,
PRICKLE4, PRIM1, PRIM2, PRIMA1, PRIMPOL, PRKAA1, PRKAA2, PRKAB1, PRKAB2, PRKACA, PRKACB, PRKAG1, PRKAG2, PRKAR1A, PRKAR1B, PRKAR2A, PRKAR2B, PRKCA, PRKCB, PRKCD, PRKCE, PRKCG, PRKCH, PRKCI, PRKCSH,
PRKCZ, PRKD1, PRKD2, PRKD3, PRKDC, PRKG2, PRKN, PRKRA, PRKRIP1, PRKX, PRLHR, PRLR, PRM3, PRMT1, PRMT2IP, PRMT3, PRMT5, PRMT6, PRMT7, PRMT8, PRMT9, PRNP, PRNT, PROC, PROCA1,
PROK2, PROKR1, PROM1, PROM2, PRORP, PROS1, PROSER1, PROSER2, PROSER3, PROX1, PROZ, PRPF18, PRPF19, PRPF3, PRPF31, PRPF38B, PRPF39, PRPF4, PRPF40A, PRPF40B, PRPF6, PRPF8, PRPH, PRPS1, PRPS2,
PRPSAP1, PRPSAP2, PRR11, PRR12, PRR13, PRR14, PRR14L, PRR15, PRR15L, PRR16, PRR18, PRR19, PRR25, PRR29, PRR3, PRR36, PRR4, PRR5, PRR5-ARHGAP8, PRR5L, PRR7, PRRC2A, PRRC2B, PRRG1, PRRG2,
PRRG3, PRRT1, PRRT1B, PRRT2, PRRT3, PRRT4, PRRX1, PRRX2, PRSS12, PRSS16, PRSS22, PRSS23, PRSS27, PRSS3, PRSS33, PRSS35, PRSS36, PRSS51, PRSS56, PRSS8, PRTFDC1, PRTG, PRUNE1, PRUNE2, PRX,
PRXL2A, PRXL2B, PRXL2C, PSAP, PSAT1, PSCA, PSD, PSD2, PSD3, PSD4, PSEN2, PSENEN, PSG1, PSIP1, PSKH2, PSMA1, PSMA3, PSMA5, PSMA7, PSMB1, PSMB10, PSMB3, PSMB4, PSMB6, PSMB7,
PSMB8, PSMB9, PSMC1, PSMC2, PSMC3, PSMC3IP, PSMC4, PSMC6, PSMD1, PSMD10, PSMD11, PSMD12, PSMD13, PSMD14, PSMD3, PSMD4, PSMD5, PSMD6, PSMD7, PSMD8, PSMD9, PSME1, PSME2, PSME3, PSME3IP1,
PSME4, PSMF1, PSMG1, PSMG2, PSMG3, PSMG4, PSORS1C1, PSPH, PSPN, PSRC1, PSTK, PSTPIP1, PSTPIP2, PTAFR, PTAR1, PTBP1, PTBP2, PTBP3, PTCD1, PTCD2, PTCD3, PTCH1, PTCH2, PTCHD1, PTCHD4,
PTDSS1, PTDSS2, PTEN, PTER, PTGDS, PTGER2, PTGER4, PTGES, PTGES2, PTGES3, PTGES3L, PTGFR, PTGIS, PTGR1, PTGR2, PTGR3, PTGS2, PTH1R, PTH2, PTH2R, PTHLH, PTK2, PTK2B, PTK6, PTK7,
PTMA, PTMS, PTOV1, PTP4A1, PTP4A2, PTP4A3, PTPA, PTPDC1, PTPN1, PTPN11, PTPN12, PTPN13, PTPN14, PTPN18, PTPN21, PTPN23, PTPN3, PTPN4, PTPN5, PTPN6, PTPN9, PTPRA, PTPRB, PTPRCAP, PTPRD,
PTPRE, PTPRF, PTPRG, PTPRH, PTPRJ, PTPRK, PTPRM, PTPRN2, PTPRO, PTPRQ, PTPRS, PTPRU, PTPRZ1, PTRH1, PTRH2, PTRHD1, PTS, PTTG1, PTTG1IP, PUF60, PUM1, PUM2, PUM3, PURA, PURB,
PURG, PUS1, PUS10, PUS3, PUS7, PUS7L, PUSL1, PVALB, PVR, PWP1, PWWP2B, PWWP3A, PWWP3B, PXDC1, PXDN, PXDNL, PXK, PXMP2, PXMP4, PXN, PXT1, PXYLP1, PYCARD, PYCR1, PYCR2,
PYCR3, PYGB, PYGL, PYGM, PYGO1, PYGO2, PYM1, PYROXD1, PYROXD2, PYURF, PYY, QARS1, QDPR, QKI, QNG1, QPCT, QPCTL, QPRT, QRFP, QRFPR, QRICH1, QRSL1, QSER1, QSOX1, QSOX2,
QTGAL, QTMAN, QTRT1, QTRT2, R3HCC1, R3HDM1, R3HDM2, R3HDM4, RAB10, RAB11A, RAB11FIP1, RAB11FIP2, RAB11FIP3, RAB11FIP4, RAB11FIP5, RAB12, RAB13, RAB14, RAB15, RAB17, RAB18, RAB19, RAB1A, RAB1B, RAB20,
RAB21, RAB22A, RAB23, RAB24, RAB25, RAB26, RAB27A, RAB27B, RAB28, RAB29, RAB2A, RAB2B, RAB30, RAB31, RAB32, RAB33B, RAB34, RAB35, RAB36, RAB37, RAB39A, RAB39B, RAB3A, RAB3B, RAB3C,
RAB3D, RAB3GAP2, RAB3IL1, RAB3IP, RAB40B, RAB40C, RAB42, RAB43, RAB4A, RAB4B, RAB5A, RAB5B, RAB5C, RAB5IF, RAB6A, RAB6B, RAB7A, RAB7B, RAB8A, RAB8B, RABAC1, RABEP1, RABEP2, RABEPK, RABGAP1L,
RABGEF1, RABGGTA, RABGGTB, RABIF, RABL3, RABL6, RAC1, RAC3, RACGAP1, RACK1, RAD1, RAD17, RAD18, RAD21L1, RAD23A, RAD23B, RAD50, RAD51, RAD51AP2, RAD51B, RAD51C, RAD51D, RAD52, RAD54B, RAD54L,
RAD9A, RAD9B, RADIL, RADX, RAE1, RAF1, RAG1, RAI1, RAI14, RALA, RALB, RALBP1, RALGAPA1, RALGAPA2, RALGAPB, RALGDS, RALGPS1, RALY, RALYL, RAMAC, RAMP1, RAMP2, RAN, RANBP1, RANBP10,
RANBP17, RANBP2, RANBP3, RANBP6, RANBP9, RANGAP1, RANGRF, RAP1A, RAP1B, RAP1GAP, RAP1GAP2, RAP1GDS1, RAP2A, RAP2B, RAP2C, RAPGEF1, RAPGEF2, RAPGEF3, RAPGEF4, RAPGEF5, RAPGEF6, RAPGEFL1, RAPH1, RAPSN, RARA,
RARG, RARS1, RARS2, RASA1, RASA2, RASA3, RASA4, RASAL1, RASAL2, RASAL3, RASD1, RASD2, RASGEF1A, RASGEF1B, RASGEF1C, RASGRF1, RASGRF2, RASGRP1, RASGRP2, RASGRP4, RASIP1, RASL10A, RASL10B, RASL11A, RASL11B,
RASL12, RASSF1, RASSF2, RASSF4, RASSF5, RASSF7, RASSF8, RAVER1, RAVER2, RAX2, RB1, RB1CC1, RBAK, RBAK-RBAKDN, RBBP4, RBBP5, RBBP6, RBBP7, RBBP8, RBBP8NL, RBBP9, RBCK1, RBFA, RBFOX1, RBFOX2,
RBFOX3, RBIS, RBKS, RBL1, RBL2, RBM12B, RBM14, RBM15, RBM15B, RBM17, RBM18, RBM19, RBM20, RBM22, RBM23, RBM24, RBM25, RBM27, RBM28, RBM3, RBM33, RBM34, RBM38, RBM39, RBM4,
RBM42, RBM45, RBM47, RBM48, RBM4B, RBM5, RBM6, RBM7, RBM8A, RBMS1, RBMS3, RBMX, RBMXL1, RBP1, RBP2, RBP4, RBP5, RBPJ, RBPJL, RBPMS, RBPMS2, RBSN, RBX1, RC3H1, RC3H2,
RCAN1, RCAN2, RCAN3, RCBTB1, RCBTB2, RCC1, RCC1L, RCC2, RCCD1, RCHY1, RCL1, RCN1, RCN2, RCN3, RCOR1, RCOR2, RCOR3, RD3, RDH10, RDH11, RDH13, RDH14, RDH5, RDX, REC8,
RECK, RECQL, RECQL4, RECQL5, REEP1, REEP2, REEP3, REEP4, REEP5, REEP6, REL, RELA, RELB, RELCH, RELL1, RELL2, RELN, RELT, REM1, REN, REPIN1, REPS1, REPS2, RER1, RERE,
RERG, RERGL, RESF1, REST, RET, RETREG1, RETREG2, RETREG3, RETSAT, REV1, REV3L, REX1BD, REXO1, REXO2, REXO4, REXO5, RFC1, RFC2, RFC3, RFC4, RFESD, RFFL, RFK, RFLNA, RFTN1,
RFWD3, RFX1, RFX2, RFX3, RFX4, RFX5, RFX6, RFX7, RFXAP, RGCC, RGL1, RGL2, RGL3, RGMA, RGMB, RGP1, RGPD8, RGS10, RGS11, RGS12, RGS14, RGS16, RGS19, RGS2, RGS20,
RGS3, RGS4, RGS5, RGS6, RGS9, RGS9BP, RHBDD2, RHBDD3, RHBDF1, RHBDF2, RHBDL3, RHBG, RHCE, RHCG, RHEB, RHEBL1, RHEX, RHNO1, RHOA, RHOB, RHOBTB1, RHOBTB2, RHOBTB3, RHOC, RHOD,
RHOF, RHOG, RHOH, RHOJ, RHOQ, RHOT2, RHPN1, RHPN2, RIBC1, RIBC2, RIC1, RIC3, RIC8A, RIC8B, RICTOR, RIDA, RIF1, RIGI, RIIAD1, RILP, RILPL1, RILPL2, RIMKLA, RIMKLB, RIMOC1,
RIMS1, RIMS2, RIMS3, RIMS4, RIN1, RIN2, RIN3, RING1, RINL, RINT1, RIOK1, RIOK2, RIOK3, RIOX1, RIOX2, RIPK1, RIPK4, RIPOR1, RIPPLY2, RIPPLY3, RIT1, RITA1, RLF, RLIG1, RMC1,
RMDN1, RMDN2, RMDN3, RMI1, RMI2, RMND1, RMND5B, RMP64, RNASE11, RNASE4, RNASE9, RNASEH1, RNASEH2A, RNASEH2B, RNASEH2C, RNASEK, RNASEK-C17orf49, RNASET2, RND1, RND2, RND3, RNF10, RNF103, RNF11, RNF112,
RNF113A, RNF114, RNF115, RNF121, RNF122, RNF123, RNF126, RNF13, RNF130, RNF135, RNF138, RNF139, RNF14, RNF141, RNF144A, RNF144B, RNF145, RNF146, RNF149, RNF150, RNF151, RNF152, RNF157, RNF166, RNF167,
RNF168, RNF170, RNF175, RNF180, RNF181, RNF182, RNF183, RNF185, RNF187, RNF19A, RNF19B, RNF2, RNF20, RNF207, RNF212, RNF212B, RNF213, RNF214, RNF215, RNF216, RNF217, RNF220, RNF222, RNF223, RNF224,
RNF225, RNF24, RNF25, RNF26, RNF31, RNF32, RNF34, RNF38, RNF4, RNF40, RNF43, RNF44, RNF6, RNF7, RNF8, RNFT1, RNFT2, RNGTT, RNH1, RNMT, RNPEP, RNPS1, RO60, ROBO1, ROBO2,
ROBO3, ROCK1, ROCK2, ROGDI, ROM1, ROMO1, ROPN1L, ROR1, ROR2, RORA, RORC, RP1, RP1L1, RP2, RP9, RPA1, RPA3, RPAIN, RPAP2, RPAP3, RPE, RPF2, RPGR, RPGRIP1L, RPH3A,
RPH3AL, RPIA, RPL10, RPL10A, RPL11, RPL12, RPL13, RPL13A, RPL14, RPL15, RPL17, RPL17-C18orf32, RPL18, RPL18A, RPL21, RPL22, RPL22L1, RPL23, RPL23A, RPL24, RPL26, RPL26L1, RPL27, RPL27A, RPL28,
RPL3, RPL30, RPL32, RPL34, RPL35, RPL35A, RPL36, RPL36A, RPL36A-HNRNPH2, RPL36AL, RPL37, RPL37A, RPL38, RPL39, RPL39L, RPL3L, RPL4, RPL41, RPL5, RPL6, RPL7, RPL7A, RPL7L1, RPL8, RPL9,
RPLP0, RPLP2, RPN1, RPN2, RPP14, RPP21, RPP25, RPP25L, RPP30, RPP38, RPP40, RPRD1A, RPRD1B, RPRD2, RPRM, RPRML, RPS10, RPS10-NUDT3, RPS11, RPS13, RPS14, RPS15, RPS15A, RPS16, RPS17,
RPS18, RPS19, RPS19BP1, RPS2, RPS20, RPS21, RPS23, RPS25, RPS26, RPS27L, RPS28, RPS29, RPS3A, RPS4X, RPS5, RPS6, RPS6KA1, RPS6KA2, RPS6KA4, RPS6KA5, RPS6KB1, RPS6KB2, RPS6KL1, RPS7, RPS8,
RPS9, RPSA, RPTOR, RPUSD1, RPUSD2, RPUSD3, RPUSD4, RRAGA, RRAGB, RRAGC, RRAS, RRAS2, RRBP1, RREB1, RRM1, RRM2, RRM2B, RRP1, RRP12, RRP15, RRP1B, RRP36, RRP7A, RRP8, RRP9,
RRS1, RS1, RSAD1, RSAD2, RSBN1, RSBN1L, RSF1, RSL1D1, RSL24D1, RSPH1, RSPH14, RSPH3, RSPH4A, RSPH6A, RSPH9, RSPO1, RSPO2, RSPO3, RSPRY1, RSRC1, RSRC2, RSRP1, RTBDN, RTCA, RTEL1,
RTEL1-TNFRSF6B, RTF2, RTKN, RTKN2, RTL10, RTL5, RTL6, RTL8A, RTL8B, RTN1, RTN2, RTN4, RTN4IP1, RTN4R, RTP2, RTP3, RTRAF, RTTN, RUBCN, RUBCNL, RUFY1, RUFY2, RUFY3, RUFY4, RUNDC1,
RUNDC3A, RUNDC3B, RUNX1, RUNX1T1, RUNX2, RUNX3, RUSC1, RUSC2, RUSF1, RUVBL1, RUVBL2, RWDD1, RWDD2A, RWDD2B, RWDD3, RWDD4, RXFP3, RXFP4, RXRA, RXRB, RXYLT1, RYBP, RYK, RYR3, S100A1,
S100A10, S100A11, S100A12, S100A13, S100A14, S100A16, S100A2, S100A3, S100A4, S100A6, S100A7P3, S100A8, S100A9, S100B, S100P, S100PBP, S1PR2, S1PR3, S1PR5, SAC3D1, SACK1A, SACK1B, SACK1D, SACK1E, SACK1F,
SACK1G, SACK1H, SACM1L, SACS, SAE1, SAFB, SAFB2, SALL1, SALL2, SALL4, SAMD10, SAMD11, SAMD13, SAMD14, SAMD15, SAMD3, SAMD4A, SAMD4B, SAMD8, SAMHD1, SAMM50, SAMTOR, SANBR, SAP130, SAP25,
SAP30, SAP30BP, SAP30L, SAPCD2, SAR1A, SAR1B, SARAF, SARDH, SARM1, SARNP, SARS1, SARS2, SART1, SART3, SASH1, SASH3, SAT1, SAT2, SATB1, SATB2, SAV1, SAXO1, SAXO2, SAXO4, SAXO5,
SAXO6, SAYSD1, SBDS, SBF1, SBF2, SBK1, SBK2, SBNO1, SBNO2, SBSN, SCAF1, SCAF11, SCAF4, SCAF8, SCAI, SCAMP1, SCAMP2, SCAMP3, SCAMP4, SCAMP5, SCAP, SCAPER, SCARA3, SCARA5, SCARB1,
SCARB2, SCARF1, SCCPDH, SCD, SCD5, SCFD1, SCFD2, SCGB1D2, SCGB2A2, SCGB2B2, SCGB3A1, SCGB3A2, SCGN, SCIN, SCLT1, SCLY, SCMH1, SCML1, SCML2, SCML4, SCN1A, SCN1B, SCN3B, SCN4B, SCN5A,
SCN8A, SCN9A, SCNM1, SCNN1A, SCNN1B, SCNN1D, SCNN1G, SCO1, SCO2, SCOC, SCP2, SCRIB, SCRN1, SCRN2, SCRN3, SCRT1, SCUBE1, SCUBE2, SCUBE3, SCYL1, SCYL2, SCYL3, SDAD1, SDC1, SDC2,
SDC3, SDC4, SDCBP, SDCBP2, SDCCAG8, SDE2, SDF2, SDF2L1, SDF4, SDHA, SDHAF1, SDHAF2, SDHAF3, SDHC, SDHD, SDK1, SDK2, SDR39U1, SDSL, SEC11A, SEC11C, SEC13, SEC14L1, SEC14L2, SEC14L4,
SEC14L5, SEC14L6, SEC16A, SEC16B, SEC22A, SEC22B, SEC22C, SEC23A, SEC23B, SEC23IP, SEC24A, SEC24B, SEC24C, SEC31A, SEC61A1, SEC61A2, SEC62, SEC63, SECISBP2, SECISBP2L, SECTM1, SEH1L, SEL1L, SEL1L2, SEL1L3,
SELENBP1, SELENOF, SELENOH, SELENOI, SELENOM, SELENON, SELENOO, SELENOP, SELENOS, SELENOV, SELENOW, SEM1, SEMA3A, SEMA3B, SEMA3C, SEMA3D, SEMA3E, SEMA3F, SEMA4B, SEMA4C, SEMA4D, SEMA4F, SEMA4G, SEMA5A, SEMA5B,
SEMA6A, SEMA6B, SEMA6C, SEMA6D, SEMA7A, SENP1, SENP2, SENP3, SENP5, SENP6, SENP7, SENP8, SEPHS1, SEPHS2, SEPTIN1, SEPTIN10, SEPTIN11, SEPTIN2, SEPTIN3, SEPTIN4, SEPTIN5, SEPTIN7, SEPTIN8, SEPTIN9, SERBP1,
SERF2, SERGEF, SERHL2, SERINC4, SERINC5, SERP1, SERP2, SERPINA1, SERPINA3, SERPINA5, SERPINB1, SERPINB2, SERPINB6, SERPINB9, SERPIND1, SERPINE1, SERPINE2, SERPINF1, SERPING1, SERPINH1, SERPINI1, SERTAD1, SERTAD2, SERTAD3, SERTAD4,
SESN1, SESN2, SESN3, SESTD1, SET, SETBP1, SETD1A, SETD1B, SETD2, SETD3, SETD4, SETD5, SETD6, SETD7, SETD9, SETDB1, SETDB2, SETMAR, SETX, SEZ6, SEZ6L, SEZ6L2, SF1, SF3A1, SF3A2,
SF3A3, SF3B1, SF3B2, SF3B4, SF3B5, SF3B6, SFI1, SFMBT1, SFMBT2, SFN, SFPQ, SFR1, SFRP1, SFRP2, SFRP4, SFSWAP, SFT2D1, SFT2D2, SFT2D3, SFTA2, SFTA3, SFTPB, SFTPC, SFTPD, SFXN1,
SFXN2, SFXN3, SFXN4, SFXN5, SGCA, SGCB, SGCD, SGCE, SGF29, SGK1, SGK2, SGK3, SGMS1, SGMS2, SGO1, SGO2, SGPL1, SGPP1, SGSH, SGSM1, SGSM2, SGSM3, SGTA, SGTB, SH2B1,
SH2B2, SH2B3, SH2D2A, SH2D3A, SH2D3C, SH2D4A, SH2D4B, SH2D5, SH2D6, SH2D7, SH3BGR, SH3BGRL, SH3BGRL2, SH3BP1, SH3BP2, SH3BP4, SH3BP5, SH3BP5L, SH3D19, SH3GL1, SH3GL2, SH3GL3, SH3GLB1, SH3GLB2, SH3KBP1,
SH3PXD2A, SH3PXD2B, SH3RF1, SH3RF2, SH3RF3, SH3TC1, SH3TC2, SH3YL1, SHANK1, SHANK2, SHANK3, SHARPIN, SHB, SHBG, SHC1, SHC2, SHC4, SHCBP1, SHCBP1L, SHD, SHE, SHFL, SHH, SHISA2, SHISA3,
SHISA4, SHISA5, SHISA7, SHISA8, SHISA9, SHISAL2B, SHKBP1, SHLD2, SHLD3, SHMT1, SHMT2, SHOC1, SHOC2, SHOX2, SHPK, SHPRH, SHQ1, SHROOM1, SHROOM2, SHROOM3, SHROOM4, SHTN1, SIAH1, SIAH2, SIDT2
